# pontocerebellar hypoplasia type 6

Organism: Mus musculus
Source: Alliance of Genome Resources disease annotations
Evidence codes: IEA electronic annotation

A pontocerebellar hypoplasia that is characterized by olivopontocerebellar hypoplasia and developmental delay, has material basis in autosomal recessive inheritance of mutation in the RARS2 gene.

Associated genes (1):
- Rars2 (arginyl-tRNA synthetase 2, mitochondrial): implicated via orthology, IEA based on MSR1 (Sce), RARS2 (Hsa)

Identifier: DOID:0060275
Synonyms: fatal infantile encephalopathy with mitochondrial respiratory chain defects; PCH6; RARS2-RELATED CONDITION
Parent terms: is a pontocerebellar hypoplasia
